Nuclear Envelope Reassembly
Homo sapiens, Harmonizome dataset Reactome Pathways 2014

The reformation of the nuclear envelope following its breakdown in the context of a normal process. (Gene Ontology, GO_0031468)

Link: http://www.reactome.org/PathwayBrowser/#/R-HSA-2995410
Set type: pathway

Genes (13):
- LMNA (lamin A/C)
- LEMD2 (LEM domain nuclear envelope protein 2)
- ANKLE2 (ankyrin repeat and LEM domain containing 2)
- BANF1 (barrier to autointegration nuclear assembly factor 1)
- LEMD3 (LEM domain containing 3)
- TMPO (thymopoietin)
- VRK1 (VRK serine/threonine kinase 1)
- PPP2R1A (protein phosphatase 2 scaffold subunit Aalpha)
- EMD (emerin)
- PPP2CA (protein phosphatase 2 catalytic subunit alpha)
- PPP2R2A (protein phosphatase 2 regulatory subunit Balpha)
- LMNB1 (lamin B1)
- VRK2 (VRK serine/threonine kinase 2)
